Compound: ROGARATINIB
Species: Homo sapiens
Database: DGIdb

Targets (5):
- FGFR4 (fibroblast growth factor receptor 4): inhibitor; ChEMBL
- FGFR2 (fibroblast growth factor receptor 2): inhibitor; CIViC, ChEMBL, JAX-CKB
- FGFR3 (fibroblast growth factor receptor 3): inhibitor; ChEMBL, GuideToPharmacology, JAX-CKB
- EGFR (epidermal growth factor receptor): TTD
- FGFR1 (fibroblast growth factor receptor 1): inhibitor; CIViC, ChEMBL, GuideToPharmacology, JAX-CKB
